# termination of RNA polymerase II transcription

Organism: Candida dubliniensis CD36
Source: Gene Ontology annotations
Aspect: biological process
Evidence codes: IEA electronic annotation

A transcription termination process that completes the production of a primary RNA polymerase II transcript.

Genes annotated directly (2):
- RPO21 (DNA-directed RNA polymerase II subunit RPB1): acts upstream of or within, IEA
- CD36_20330 (uncharacterized protein): acts upstream of or within, IEA

Further genes annotated to more specific terms (2):
CD36_11570 CD36_41980

Identifier: GO:0006369
Synonyms: RNA 3'-end formation by RNA polymerase II; RNA polymerase II transcription termination; transcription termination from Pol II promoter; transcription termination from RNA polymerase II promoter
Parent terms: is a DNA-templated transcription termination; part of transcription by RNA polymerase II
Child terms with annotated genes: termination of RNA polymerase II transcription, exosome-dependent (2)
